S-nitrosoglutathione reductase (CBR1)
Therapeutic Target Database, clinical trial target

Gene: CBR1
Synonyms: ProstaglandinE(2) 9reductase; Prostaglandin 9ketoreductase; NADPHdependent carbonyl reductase 1; Carbonyl reductase [NADPH] 1; CBR1; 15hydroxyprostaglandin dehydrogenase [NADP(+)]
Class: Short-chain dehydrogenases reductase
EC number: EC 1.1.1.184
Function: NADPH-dependent reductase with broad substratespecificity. Catalyzes the reduction of a wide variety of carbonyl compounds including quinones, prostaglandins, menadione, plus various xenobiotics. Catalyzes the reduction of the antitumor anthracyclines doxorubicin and daunorubicin to the cardiotoxic compounds doxorubicinol and daunorubicinol. Can convert prostaglandin E2 to prostaglandin F2-alpha. Can bind glutathione, which explains its higher affinity for glutathione-conjugated substrates. Catalyzes the reduction of S-nitrosoglutathione.

Drugs by highest clinical status
Phase 2: N6022 (inhibitor)
